POU1F1 (POU class 1 homeobox 1)
Homo sapiens, ChEA3 tissue library, fibroblast

Content: genes co-expressed with the factor in samples of this tissue

Co-expressed genes (300):
NUS1P3, AC007283.4, RP11-767C4.1, FSHB, KRT8P2, RP11-234B24.5, RP11-432M8.12, RP11-432M8.18, SLC39A12, CTD-2014N11.3, PRAMEF8, C1DP3, RP3-323B6.1, BRWD1P1, NPM1P28, RP4-792G4.3, DPP3P2, RP11-5O23.1, RPS2P6, NUS1P2, NRBF2P2, RP13-926M18.1, HSPA8P20, KRT18P46, ATP5PBP2,
RPL7AP73, CHAD, PRELID3BP10, RP11-444J21.2, HMGN2P10, RPS15AP5, RP11-160C18.2, RPL18AP8, HNRNPA1P66, USP12PY, EGLN1P1, SLC25A14P1, CFL1P4, CBX1P3, RPL12P43, RP11-555H23.1, CTBP2P6, RP11-3L10.3, RP11-603B24.1, HS6ST1P1, PROS2P, SETP4, CTD-2013N17.1, SIX6, FAF2P1,
RP11-641C17.3, RSL24D1P1, AP3B2, PTBP1P, MTND5P19, RPL13AP2, RP11-39C10.1, RP11-286N22.8, WWP1P1, RPL12P40, HNRNPKP5, AC004159.1, RP11-286H14.4, NF1P12, GABRD, POMC, TRHR, CLEC2L, DNAJB1P1, UBBP3, PRR15L, RP11-486E2.1, RP11-215A21.2, RP4-785G19.2, LYPD8,
RP11-299H22.3, RPL18AP16, NKX2-2, AC006026.9, GFRA2, RP11-685B14.1, DRD2, LRRTM3, AC073150.6, GPRASP3P1, RPL7P34, HNRNPA1P46, POTEJ, KCNG2, RP11-163G10.2, MYL6P1, FGR, CTB-95D12.1, RP11-480O10.2, TSPYL6, LL0XNC01-131B10.2, LHX3, SPINK6, RPS7P4, RP11-152C15.1,
SDHCP2, RPL12P18, PCDH20, RP11-466F5.9, ACTL6B, HNRNPA1P53, CGB2, SERTAD4BP, RPSAP21, DMRTA2, ATP5F1AP3, EEF1GP8, ACTG1P21, RP11-40H20.5, AGR2, ABCB10P3, LA16C-3G11.7, CELF3, FTH1P16, EIF4BP3, RP11-507K13.4, RPRML, RP11-490G8.1, PCDHAC2, AGGF1P3,
CTRB2, EIF4A2P2, LRRC3B, RPL36P2, RP11-674I16.2, MKRN4P, MTCO1P31, VDAC3P1, SNRPGP10, ENSAP2, CPLX2, HSP90B2P, RP11-115L11.1, RP1-22N22.1, XPOTP1, JAKMIP1, RPL21P116, CSNK2A3, CTC-425K20.1, GRAMD4P8, RPL4P6, RPS26P2, TUBB8, ELAVL4, HSPA8P11,
RP11-29O13.1, RPL30P4, RP1-102E24.9, RPL17P33, RPL10AP5, RP11-416L21.1, ATP5F1BP1, Z83313.1, H3C9P, PRELID1P4, CTD-2299E8.1, CTD-2033A16.2, RP4-791C19.1, TMEM179, RPL4P3, PGAM1P6, ENTPD2, RP11-389O22.5, EIF4BP8, EIF4EP3, WASF4P, RP4-575N6.2, AC064850.4, RP11-529H20.3, AC105342.1,
EEF1A1P31, AC013470.6, UBA52P6, ATP2B2, MTRNR2L13, KHDRBS2, RPL4P1, RP11-445P17.5, EEF1A1P33, MEMO1P1, AC026369.1, GOLGA2P9, GJA4, RPS4XP16, HSPD1P5, CTD-2349P21.1, ITPRIPL1, F8A2, RPSAP18, AC005776.1, FCGR2A, LRRC4C, RPS8P3, CITED1, RSKR,
RP3-455H14.1, RP11-77K12.5, RP11-488L18.1, RPL7P38, RP11-44M6.3, NONOP2, CTD-2666L21.3, NOG, SEC63P2, AC000089.3, SYT4, RPL21P112, AC092066.6, CD226, FOXO6, RP11-824M15.3, RPS23P1, HTATSF1P1, MIX23, LYPD4, AC022182.2, OR7E126P, PIP5K1B, KLHL30, ZNF705A,
SPTBN4, FXYD3, RPL36AP13, GPR87, PAX1, EPN3, RPL4P4, CACNA1A, BTBD7P1, SHROOM1, EEF1B2P2, RP11-334E6.2, IGSF1, TNFRSF25, EEF1DP5, GJD2, SCAND3, ZNF280B, DUSP8P1, NPM1P32, AMER3, SCN2B, RNF122, AC000367.1, HNRNPA1P40,
HDHD3, ADCY9, SPATA4, RPL24P8, ZC2HC1C, TLR7, RP11-144L1.8, SPATA17, RPS7P1, RPL26P30, BLNK, INHCAP, EEF1A1P30, PTAFR, STK31, PLD5, KLHL34, CADPS, RPL7P6, AC018804.6, KCNIP1, FAM184B, SLC35F1, ERBB3, IL5RA,
MOGAT3, CASZ1, SLITRK1, CFAP157, CACNA1E, FILIP1, SSH1, RTN1, MYL12AP1, SLITRK4, ANO5, MTATP8P2, KRT19P1, SPOCK2, RGS9, EEF1A1P8, LIPH, LMO3, IQSEC3, RBFOX3, EMX2, UBBP4, FGF12, CDC27P1, PER2
